Organism: Homo sapiens
Source: Harmonizome dataset NURSA Protein Complexes
Set type: protein complex
Association: protein-protein complex associations by identification of protein in complex recovered using IP-MS
Measurement: protein complex by immuno-precipitation followed by mass spectrometry

Genes (228):
ABI1, ABL2, ABRAXAS1, ABRAXAS2, ACTB, ACTG1, ACTG2, AGAP1, AGAP3, AHNAK, AIMP2, ALYREF, ARHGEF2, ASAP2, ASPSCR1, ATXN2L, AXIN1, BABAM1, BABAM2, BAIAP2, BRCC3, BRK1, CAPZA1, CAPZB, CASKIN2,
CBFA2T2, CBFA2T3, CBR1, CCAR2, CCDC6, CCT4, CCT7, CEMIP, CGGBP1, CHMP4A, CLASP1, CLASP2, CLIP1, CLTC, COPZ1, CTNNB1, CYFIP1, CYFIP2, DARS1, DCAF7, DCD, DDB1, DDX20, DDX3Y, DDX5,
DDX6, DNAJA1, DSG1, DSP, DYRK1B, EEF1A1, EEF1A2, EEF1D, EEF1E1, EEF1G, EIF6, ELOC, ENAH, EPRS1, EXOSC10, FAT3, FGD6, FLNA, FOXO1, FRYL, G3BP1, G3BP2, GBF1, GBP5, GCN1,
GMIP, GNL3L, GSK3B, GTF2I, H2AC7, H2AZ2, H2BC10, H2BC13, H4C1, HNRNPA1, HNRNPM, HNRNPU, HOOK2, HRNR, HSP90AA1, HSP90AB1, HSPA1A, HSPA1B, HSPA1L, HSPA2, HSPA5, HSPA6, HSPA8, HSPB1, IGSF22,
ILF2, JUP, KARS1, KIF23, KLHL11, LARS1, LIN52, LSM12, MAN2A1, MAPRE1, MAPRE3, MARS1, MATR3, MDC1, MYH11, MYH9, MYO9A, NCKAP1, NCKAP1L, NCOR2, NHS, NHSL1, NHSL3, NPM1, NR3C1,
NSUN4, NUCLEOLIN, NUFIP2, NYAP2, OPRM1, PABPC1, PABPC1L, PABPC3, PABPC4, PCBP1, PCBP2, PCMTD1, PIK3R3, PNPT1, POLDIP3, PPP2CB, PPP2R1A, PRDX1, PRDX2, PRKAR2A, PRPF19, PTBP1, RACGAP1, RARS1, RGPD8,
RNF8, RNFT2, ROGDI, RPL10A, RPL11, RPL13, RPL14, RPL15, RPL17, RPL21, RPL22, RPL23, RPL23A, RPL27, RPL27A, RPL28, RPL3, RPL35A, RPL37A, RPL4, RPL7, RPL7A, RPL8, RPLP0, RPLP2,
RPS13, RPS14, RPS16, RPS17, RPS18, RPS19, RPS2, RPS20, RPS23, RPS25, RPS3, RPS3A, RPS4X, RPS4Y1, RPS6, RPS7, RPS8, RPS9, RUFY3, SHCBP1, SHROOM3, SORBS2, SRPK1, SYNCRIP, TBC1D7,
TBL1XR1, TOP2A, TOP2B, TRA2A, TRIM21, TRIP13, TSC1, TSC2, TSR1, TUBA1C, TUBA3E, TUBB, TUBB2A, TUBB3, TUBB4B, TUBB6, VARS1, VASP, VCP, VIM, WASF1, WASF2, WASF3, WDHD1, YBX1,
YWHAE, YWHAG, YWHAZ

Gene list: BL4961 (ABI1)
